Mitotic death suppressors, FerrDb: gene and evidence
Organism: Homo sapiens
Each line gives the evidence, then the gene.

Partial, but not complete, depletion of BUB1 causes CIMD [BUB1 inhibits Mitotic-death; deduced; PMID 17620410] CIMD occurs in BUB1-depleted caspase KO cells [BUB1 inhibits Mitotic-death; deduced; PMID 20057499] -> BUB1
Our data indicate that activation of the spindle checkpoint, which occurs through the inhibition of APC function, is necessary for mitotic death [APC inhibits Mitotic-death; deduced; PMID 20010785] -> APC
Overexpression of the nonphosphorylation mutant TAp73α-Y99A can suppress CIMD [TP73 inhibits Mitotic-death; validated; PMID 20057499] -> TP73
CIMD occurs in BUB1-depleted caspase KO cells [CASP1 inhibits Mitotic-death; deduced; PMID 20057499] -> CASP1
CIMD occurs in BUB1-depleted caspase KO cells [CASP10 inhibits Mitotic-death; deduced; PMID 20057499] -> CASP10
CIMD occurs in BUB1-depleted caspase KO cells [CASP12 inhibits Mitotic-death; deduced; PMID 20057499] -> CASP12
CIMD occurs in BUB1-depleted caspase KO cells [CASP14 inhibits Mitotic-death; deduced; PMID 20057499] -> CASP14
CIMD occurs in BUB1-depleted caspase KO cells [CASP16P inhibits Mitotic-death; deduced; PMID 20057499] -> CASP16P
CIMD occurs in BUB1-depleted caspase KO cells [CASP2 inhibits Mitotic-death; deduced; PMID 20057499] -> CASP2
CIMD occurs in BUB1-depleted caspase KO cells [CASP3 inhibits Mitotic-death; deduced; PMID 20057499] -> CASP3
CIMD occurs in BUB1-depleted caspase KO cells [CASP4 inhibits Mitotic-death; deduced; PMID 20057499] -> CASP4
CIMD occurs in BUB1-depleted caspase KO cells [CASP5 inhibits Mitotic-death; deduced; PMID 20057499] -> CASP5
CIMD occurs in BUB1-depleted caspase KO cells [CASP6 inhibits Mitotic-death; deduced; PMID 20057499] -> CASP6
CIMD occurs in BUB1-depleted caspase KO cells [CASP7 inhibits Mitotic-death; deduced; PMID 20057499] -> CASP7
CIMD occurs in BUB1-depleted caspase KO cells [CASP8 inhibits Mitotic-death; deduced; PMID 20057499] -> CASP8
CIMD occurs in BUB1-depleted caspase KO cells [CASP9 inhibits Mitotic-death; deduced; PMID 20057499] -> CASP9
Overexpression of Bcl-2 or Bcl-xL blocked mitotic death induced by Cdc20 knockdown [BCL2 inhibits Mitotic-death; validated; PMID 24091677] -> BCL2
Overexpression of Bcl-2 or Bcl-xL blocked mitotic death induced by Cdc20 knockdown [BCL2L1 inhibits Mitotic-death; validated; PMID 24091677] -> BCL2L1
We show that Cdc20 knockdown in HeLa cells induces mitotic arrest and subsequent mitotic death [CDC20 inhibits Mitotic-death; validated; PMID 24091677] Combining Taxol and Cdc20 knockdown blocks slippage and induces mitotic death in DLD-1 cells [CDC20 inhibits Mitotic-death; validated; PMID 22965228] -> CDC20
The results show that untagged wild-type Bcl-2, Bcl-xL or Mcl-1 individually blocked mitotic death induced by Cdc20 knockdown, that phospho-defective Bcl-2 or Bcl-xL were more effective than wild-type proteins and that phospho-mimic Bcl-xL was unable to block mitotic death [MCL1 inhibits Mitotic-death; validated; PMID 24091677] -> MCL1
Compared with the control, HCT116 cells depleted of NF-YA and p21−/− cells similarly displayed a significant increase in the formation of multinucleated cells following exposure to ADR (Figure 6d), suggesting that both p21 and NF-YA participate in protecting cells from mitotic death [CDKN1A inhibits Mitotic-death; deduced; PMID 24407240] -> CDKN1A
Collectively, our results suggest that by repressing PLK1 expression, NF-YA has an important role in the p53 checkpoint function that helps to prevent DNA damage-induced mitotic death [NFYA inhibits PLK1, PLK1 promotes Mitotic-death; validated; PMID 24407240] -> NFYA
Inhibiting p53 is therefore required for replication stress-induced mitotic death in IMR90 cells [TP53 inhibits Mitotic-death; deduced; PMID 31530811] -> TP53
Additionally, TRF2 sh-F induced a significant increase in mitotic death in 1 µM APH treated cells, while TRF2OE conferred a significant suppression of mitotic death under the same conditions (Fig. 7g) [TRF2 inhibits Mitotic-death; validated; PMID 31530811] -> TRF2
FOXM1 repression increases mitotic death upon antimitotic chemotherapy through BMF upregulation [FOXM1 inhibits BMF, BMF promotes Mitotic-death; validated; PMID 34035233] -> FOXM1
